Organism: Homo sapiens
Source: ChEA3 tissue library, muscle
Content: genes co-expressed with the factor in samples of this tissue

Co-expressed genes (300):
RGS13, FAM181B, RP11-153I24.5, NIBAN3, TLR10, OR6C66P, DDX25, AGBL4, ZBTB8B, ADGRF1, KCNV1, PABPC1P13, HCFC2P1, LINC02898, GNRHR2, SACK1F, CFAP97D1, EPPIN, LYPD5, SLC12A3, AC092646.1, TMEM239, GALR1, NPFFR1, ATP10B,
RP5-1000K24.2, C4orf36, CD226, KLRD1, GOLGA8F, GABRA1, HTRA4, HTN3, RP11-10O17.1, POU2AF1, KCNH8, RP11-331G2.6, AC125634.1, NOS2P3, RASEF, OR2H1, MOBP, VN2R3P, GRID2, DNAH7, RP11-107P7.6, SLC6A20, FAM227A, TSLIG3C, EYS,
PARP15, HTN1, KLHL1, CA5A, CFAP54, RP11-169L17.3, CYP3A43, SHC4, KIAA1328, HHLA1, GLIPR1L2, SLC27A5, NME7, TMEM212, VSIG1, LPA, GPRC6A, SULT1B1, CCDC144CP, SLFN12L, KIR3DX1, MIPEPP2, EXD1, MORC4, RP11-153M7.3,
ASB3, FCRL4, FAM221A, MYT1L, XKR9, TBC1D8B, BLOC1S6, LDHAL6CP, TMEM45A, FSIP2, ST18, WTIP, KPNA5, SLC9A4, AL023806.1, CCDC125, TTLL9, UGT8, MIPOL1, ORC4, NLRP13, PCDHA4, CSMD3, USP17L22, FTO,
CT476828.20, ZNF788P, WDPCP, REXO1L1P, ASTN2, KYNU, ODF2L, C13orf42, TBC1D29P, USP17L9P, ABHD12B, SPC25, RP11-308D16.2, CYP3A5, ZNF519, RASSF6, TOGARAM2, CCDC122, ZDHHC15, SCIN, NANOG, SLC17A3, XRCC2, KIAA2012, ADAD1,
SPEF2, AC009299.4, RILPL2, SPATA31D5P, RP11-341D18.2, OLA1P3, AC008132.13, CHIAP2, FRG2DP, SIGLEC8, SVOP, ZNF200, CYSLTR1, STK33, CUBNP1, ZKSCAN3, RP11-307A17.2, GALNTL5, ZNF716, DISP2, NWD1, CTC-281F24.3, B3GAT1, FRK, HERC2P8,
CYB5R5, OR7D2, BCAS4, HELB, HRG, CRYBB2P1, ANKRD36BP2, FAM228B, ATP9B, PIWIL1, CDKL5, RP11-626K17.5, ACBD7, HERC2P5, WDR93, TOPAZ1, CCDC30, USH2A, CYLC1, ZNF670-ZNF695, MAB21L3, POTEC, SSX6P, CYP4F8, NANOGP1,
TSPAN10, SLC14A2, GNL2P1, LRRC74B, PRDM7, IDO2, GSG1, ZAN, DNTTIP2, SVOPL, TCAF2, TTC22, SLC4A8, IYD, KCTD19, HYDIN, RFX4, PRSS27, SLC6A11, SLC19A4P, AC008072.1, RDH16, RP1-172B20.6, PPP5D1P, ZC3H11D,
SCN10A, RP11-47I22.4, CCDC158, MGAT4C, UNC80, ROCK1P1, RP11-455G16.1, LY9, INO80C, FAM241A, DCAF8L2, GSTO2, RP11-74M13.4, C4BPB, GABRG2, TCTN1, OR52A1, ZSCAN30, CFAP69, GYG2P1, GP2, INTU, C12orf76, DNAAF1, CCR6,
ZNF355P, CHRNA7, TMPRSS11BNL, DPY19L2P2, CYB5R4, SH2D3A, TMEM192, STRC, UGT1A1, MTRFR, ZNF72BP, DRAXIN, SKINT1L, B4GALNT2, RP11-749H20.3, DLGAP2, DCDC1, SFT2D2, CTD-2311M21.2, ST8SIA3, AC073065.3, NTRK3, AC152010.1, RP11-402K9.1, AP002962.1,
HLA-DQA1, CREG2, LRRK1, EFCAB3, MC2R, TCP10L3, GPR12, XKR7, PLA2G4D, RP1-274L7.4, UGT2A1, GABRG3, SLC22A25, ARHGAP15, WHAMMP3, KLHL6, ADAMTSL3, CLLU1, RP4-791C19.1, PACRGL, RP11-586D19.1, TUBBP5, IARS2P1, TEX9, RP11-353J17.3,
GOLGA6L6, SLC37A2, BRS3, NPB, FMO10P, GOLGA6L22, CT476828.21, CT476828.5, MCF2L2, CFAP65, KIF6, AMER2, PCSK5, RAD51D, ABCA13, SLC28A2, OFCC1, CYP27C1, GRIN2B, ZNF471, SFXN2, SPN, CCDC198, SPATA6L, ANKRD30BP2

Transcription factor: POU5F1 (POU class 5 homeobox 1)
